HB25 binding targets (part 1 of 3)
Arabidopsis thaliana, Plant Cistrome DAP-seq (O'Malley et al. 2016)

Family: ZFHD
Product: homeobox protein 25
GEO sample: GSM1925741
Assay: DAP-seq on native, methylated leaf genomic DNA
Peaks: 25748
Target rule: peak summit from 1,000 bp upstream to 200 bp downstream of the gene start

Genes with a peak near their start (8803):
2-Cys Prx B, 3BETAHSD/D1, 4CL1, 4CL5, 4CL8, 5PTASE11, 5PTase12, 5PTASE13, A/N-InvB, A/N-InvD, AAE12, AAE13, AAE16, AAE3, AAH, AAP2, AAP5, AAP8, AAPT2, AAR3, AATP1, ABA4, ABAP1, ABC4, ABCA1,
ABCA5, ABCB1, ABCB12, ABCB18, ABCB19, ABCB23, ABCB29, ABCB4, ABCB5, ABCB6, ABCB7, ABCC1, ABCC10, ABCC11, ABCC12, ABCC2, ABCC4, ABCF2, ABCF4, ABCG10, ABCG18, ABCG2, ABCG20, ABCG21, ABCG22,
ABCG24, ABCG25, ABCG32, ABCG33, ABCG34, ABCG35, ABCG39, ABCG40, ABCG7, ABCG9, ABCI15, ABCI16, ABCI18, ABCI21, ABF1, ABF2, ABI4, ABI5, ABIL1, ABIL3, ABIL4, ABR1, ACA.l, ACA1, ACA11,
ACA9, ACC2, ACD11, ACD2, ACHT4, ACHT5, ACI1, ACO1, ACP3, ACR1, ACR3, ACR4, ACR5, ACR9, ACS, ACS10, ACS4, ACS5, ACS7, ACS8, ACT1, ACT11, ACT12, ACT2, ACT9,
ADAP, ADC2, ADF1, ADF3, ADF9, ADH1, ADPG1, ADR1, ADS4, ADT4, ADT5, AFB2, AFB3, AFB4, AFH14, AFO, AFP1, AFP2, AFP3, AG, AGAL1, AGAL2, AGC1.5, AGC2-1, AGD1,
AGD13, AGD2, AGD8, AGD9, AGG3, AGK2, AGL14, AGL17, AGL19, AGL21, AGL23, AGL26, AGL33, AGL42, AGL46, AGL48, AGL49, AGL53, AGL54, AGL57, AGL6, AGL61, AGL62, AGL71, AGL72,
AGL78, AGL86, AGL91, AGL92, AGL95, AGL97, AGL98, AGL99, AGO1, AGO3, AGO4, AGO9, AGP1, AGP13, AGP14, AGP15, AGP16, AGP21, AGP22, AGP24, AGP25, AGP3, AGP30, AGP4, AGP41,
AGP7, AGT, AGT2, AGT3, AHL1, AHL19, AHP4, AIB, AIG1, AIL5, AIM1, AIR1, AIR3, AIR9, AIRP1, AIRP2, AK-HSDH II, AKINBETA1, AKR4C11, AKR4C8, AL3, AL7, AlaAT1, ALB1, ALDH10A8,
ALDH10A9, ALDH11A3, ALDH12A1, ALDH22A1, ALDH2B7, ALDH2C4, ALF5, ALMT1, ALMT12, ALMT6, ALMT9, ALPHA-VPE, ALS3, ALY2, ALY4, AMT1;2, AMT1;3, AMT1;4, AMY3, AN3, ANAC026, ANAC087, ANL2, ANN6, ANNAT4,
ANNAT7, AO, AOC1, AP19, APC10, APC11, APC3, APD1, APE2, APEM9, APG7, APG9, APK2B, APL3, APO4, APR1, APR3, APRL4, APRL6, APRR2, APRR6, APS1, APS2, APS4, APT1,
APT3, APX5, AR192, AR781, AR791, ARA-2, ARA1, ARA12, ARA4, ARA6, ARAB-1, ARABIDILLO-2, ARAC5, ARAD1, AREB3, ARF1, ARF11, ARF13, ARF16, ARF18, ARF19, ARF22, ARF3, ARFA1D, ARFC1,
ARFD1A, ARGAH2, ARI11, ARI12, ARI14, ARI15, ARI16, ARI2, ARI5, ARI8, ARI9, ARL, ARL1, ARLA1C, ARO4, ARPC1B, ARR7, ARSK1, ARV1, AS1, ASD2, ASE3, ASF1B, ASG2, ASG3,
ASHH1, ASHH3, ASIL2, ASL1, ASL15, ASL5, ASN3, ASP1, ASP3, ASP4, ASP5, AST56, AST91, AT-HSFA5, AT-HSFB2B, At17.1, AT1G01170, AT1G01180, AT1G01240, AT1G01305, AT1G01310, AT1G01320, AT1G01500, AT1G01710, AT1G01800,
AT1G01990, AT1G02030, AT1G02070, AT1G02074, AT1G02290, AT1G02300, AT1G02305, AT1G02320, AT1G02350, AT1G02475, AT1G02480, AT1G02540, AT1G02550, AT1G02590, AT1G02630, AT1G02650, AT1G02660, AT1G02670, AT1G02700, AT1G02710, AT1G02810, AT1G02813, AT1G02816, AT1G02960, AT1G02965,
AT1G03010, AT1G03020, AT1G03070, AT1G03100, AT1G03103, AT1G03210, AT1G03220, AT1G03230, AT1G03280, AT1G03540, AT1G03590, AT1G03610, AT1G03700, AT1G03730, AT1G03810, AT1G03830, AT1G03890, AT1G03960, AT1G03982, AT1G04000, AT1G04030, AT1G04171, AT1G04200, AT1G04320, AT1G04330,
AT1G04360, AT1G04390, AT1G04430, AT1G04445, AT1G04490, AT1G04570, AT1G04910, AT1G05090, AT1G05270, AT1G05280, AT1G05290, AT1G05291, AT1G05340, AT1G05370, AT1G05540, AT1G05562, AT1G05780, AT1G05790, AT1G05870, AT1G05925, AT1G05930, AT1G05970, AT1G05990, AT1G06050, AT1G06060,
AT1G06090, AT1G06135, AT1G06148, AT1G06250, AT1G06340, AT1G06440, AT1G06450, AT1G06645, AT1G06760, AT1G06860, AT1G07050, AT1G07128, AT1G07170, AT1G07300, AT1G07485, AT1G07615, AT1G07700, AT1G07705, AT1G07750, AT1G07795, AT1G07920, AT1G07970, AT1G08032, AT1G08035, AT1G08170,
AT1G08180, AT1G08210, AT1G08580, AT1G08592, AT1G08750, AT1G08760, AT1G08800, AT1G08870, AT1G08900, AT1G08910, AT1G08985, AT1G09040, AT1G09060, AT1G09160, AT1G09195, AT1G09245, AT1G09390, AT1G09440, AT1G09490, AT1G09500, AT1G09510, AT1G09550, AT1G09580, AT1G09645, AT1G09710,
AT1G09794, AT1G09812, AT1G10000, AT1G10020, AT1G10040, AT1G10050, AT1G10120, AT1G10140, AT1G10190, AT1G10280, AT1G10350, AT1G10380, AT1G10390, AT1G10440, AT1G10455, AT1G10530, AT1G10586, AT1G10650, AT1G10652, AT1G10657, AT1G10682, AT1G10740, AT1G10747, AT1G10770, AT1G10820,
AT1G10900, AT1G11060, AT1G11100, AT1G11110, AT1G11120, AT1G11185, AT1G11200, AT1G11210, AT1G11360, AT1G11370, AT1G11380, AT1G11550, AT1G11560, AT1G11620, AT1G11630, AT1G11640, AT1G11655, AT1G11660, AT1G11670, AT1G11700, AT1G11740, AT1G11765, AT1G11780, AT1G11850, AT1G11860,
AT1G11920, AT1G11925, AT1G11960, AT1G11970, AT1G12020, AT1G12030, AT1G12100, AT1G12150, AT1G12170, AT1G12180, AT1G12190, AT1G12310, AT1G12320, AT1G12340, AT1G12390, AT1G12500, AT1G12530, AT1G12570, AT1G12590, AT1G12600, AT1G12620, AT1G12672, AT1G12730, AT1G12850, AT1G12855,
AT1G12930, AT1G13130, AT1G13195, AT1G13350, AT1G13390, AT1G13607, AT1G13609, AT1G13610, AT1G13630, AT1G13635, AT1G13670, AT1G13680, AT1G13755, AT1G13830, AT1G13840, AT1G13930, AT1G13940, AT1G13970, AT1G13990, AT1G14040, AT1G14048, AT1G14190, AT1G14210, AT1G14220, AT1G14225,
AT1G14230, AT1G14240, AT1G14260, AT1G14300, AT1G14310, AT1G14430, AT1G14450, AT1G14460, AT1G14470, AT1G14550, AT1G14560, AT1G14590, AT1G14600, AT1G14686, AT1G14710, AT1G14730, AT1G14770, AT1G14780, AT1G15002, AT1G15010, AT1G15015, AT1G15060, AT1G15130, AT1G15400, AT1G15470,
AT1G15490, AT1G15620, AT1G15640, AT1G15670, AT1G15772, AT1G15850, AT1G15860, AT1G16020, AT1G16430, AT1G16500, AT1G16510, AT1G16515, AT1G16520, AT1G16630, AT1G16640, AT1G16670, AT1G16790, AT1G16850, AT1G16858, AT1G16860, AT1G16905, AT1G17147, AT1G17285, AT1G17310, AT1G17345,
AT1G17350, AT1G17400, AT1G17410, AT1G17620, AT1G17630, AT1G17665, AT1G17744, AT1G17780, AT1G17940, AT1G18130, AT1G18170, AT1G18270, AT1G18290, AT1G18340, AT1G18390, AT1G18470, AT1G18550, AT1G18560, AT1G18660, AT1G18700, AT1G18780, AT1G18850, AT1G18871, AT1G18900, AT1G18980,
AT1G19000, AT1G19010, AT1G19025, AT1G19086, AT1G19110, AT1G19160, AT1G19170, AT1G19190, AT1G19200, AT1G19230, AT1G19320, AT1G19340, AT1G19390, AT1G19394, AT1G19396, AT1G19410, AT1G19450, AT1G19460, AT1G19500, AT1G19540, AT1G19600, AT1G19710, AT1G19835, AT1G19968, AT1G20100,
AT1G20110, AT1G20240, AT1G20250, AT1G20300, AT1G20310, AT1G20360, AT1G20405, AT1G20430, AT1G20530, AT1G20550, AT1G20590, AT1G20600, AT1G20690, AT1G20691, AT1G20735, AT1G20795, AT1G20823, AT1G20880, AT1G20967, AT1G20970, AT1G21010, AT1G21060, AT1G21080, AT1G21090, AT1G21200,
AT1G21350, AT1G21370, AT1G21380, AT1G21420, AT1G21440, AT1G21520, AT1G21528, AT1G21550, AT1G21560, AT1G21660, AT1G21730, AT1G21830, AT1G21864, AT1G21920, AT1G21925, AT1G21928, AT1G21930, AT1G21940, AT1G21950, AT1G21990, AT1G22010, AT1G22040, AT1G22060, AT1G22065, AT1G22067,
AT1G22100, AT1G22110, AT1G22160, AT1G22180, AT1G22190, AT1G22230, AT1G22330, AT1G22403, AT1G22410, AT1G22420, AT1G22440, AT1G22460, AT1G22470, AT1G22490, AT1G22510, AT1G22550, AT1G22610, AT1G22630, AT1G22651, AT1G22767, AT1G22900, AT1G22910, AT1G22930, AT1G22980, AT1G23030,
AT1G23037, AT1G23040, AT1G23050, AT1G23074, AT1G23100, AT1G23110, AT1G23120, AT1G23149, AT1G23150, AT1G23201, AT1G23205, AT1G23220, AT1G23240, AT1G23300, AT1G23340, AT1G23390, AT1G23440, AT1G23450, AT1G23500, AT1G23510, AT1G23560, AT1G23710, AT1G23840, AT1G23950, AT1G23980,
AT1G24010, AT1G24030, AT1G24130, AT1G24140, AT1G24145, AT1G24148, AT1G24200, AT1G24210, AT1G24220, AT1G24250, AT1G24300, AT1G24310, AT1G24388, AT1G24420, AT1G24430, AT1G24440, AT1G24480, AT1G24620, AT1G25240, AT1G25260, AT1G25300, AT1G25320, AT1G25510, AT1G25520, AT1G26190,
AT1G26240, AT1G26290, AT1G26320, AT1G26330, AT1G26370, AT1G26380, AT1G26620, AT1G26680, AT1G26761, AT1G26771, AT1G26773, AT1G26795, AT1G26796, AT1G26797, AT1G26798, AT1G26799, AT1G26880, AT1G26890, AT1G26930, AT1G27000, AT1G27008, AT1G27020, AT1G27030, AT1G27040, AT1G27070,
AT1G27090, AT1G27120, AT1G27200, AT1G27210, AT1G27213, AT1G27220, AT1G27250, AT1G27260, AT1G27385, AT1G27530, AT1G27565, AT1G27670, AT1G27700, AT1G27710, AT1G27850, AT1G27921, AT1G28007, AT1G28020, AT1G28030, AT1G28100, AT1G28135, AT1G28180, AT1G28190, AT1G28240, AT1G28260,
AT1G28310, AT1G28375, AT1G28395, AT1G28400, AT1G28600, AT1G28815, AT1G29020, AT1G29090, AT1G29100, AT1G29120, AT1G29160, AT1G29240, AT1G29290, AT1G29320, AT1G29470, AT1G29530, AT1G29540, AT1G29620, AT1G29640, AT1G29720, AT1G29760, AT1G29785, AT1G29790, AT1G29870, AT1G29880,
AT1G29980, AT1G30016, AT1G30020, AT1G30050, AT1G30090, AT1G30130, AT1G30190, AT1G30240, AT1G30280, AT1G30470, AT1G30660, AT1G30670, AT1G30680, AT1G30690, AT1G30710, AT1G30755, AT1G30760, AT1G30790, AT1G30795, AT1G30820, AT1G30845, AT1G30860, AT1G30920, AT1G30972, AT1G31040,
AT1G31050, AT1G31130, AT1G31175, AT1G31240, AT1G31370, AT1G31440, AT1G31450, AT1G31500, AT1G31510, AT1G31530, AT1G31660, AT1G31710, AT1G31720, AT1G31780, AT1G31790, AT1G31875, AT1G31920, AT1G31940, AT1G32020, AT1G32030, AT1G32090, AT1G32140, AT1G32190, AT1G32250, AT1G32260,
AT1G32337, AT1G32470, AT1G32530, AT1G32580, AT1G32700, AT1G32710, AT1G32720, AT1G32730, AT1G32740, AT1G32810, AT1G32930, AT1G33020, AT1G33055, AT1G33070, AT1G33090, AT1G33100, AT1G33102, AT1G33250, AT1G33420, AT1G33440, AT1G33710, AT1G33780, AT1G33820, AT1G33840, AT1G33850,
AT1G33950, AT1G34020, AT1G34050, AT1G34070, AT1G34160, AT1G34220, AT1G34300, AT1G34315, AT1G34380, AT1G34440, AT1G34470, AT1G34520, AT1G34570, AT1G34770, AT1G34844, AT1G35150, AT1G35170, AT1G35210, AT1G35220, AT1G35250, AT1G35290, AT1G35320, AT1G35340, AT1G35420, AT1G35430,
AT1G35461, AT1G35516, AT1G35610, AT1G35630, AT1G35830, AT1G36050, AT1G36060, AT1G36150, AT1G36310, AT1G36350, AT1G36380, AT1G36390, AT1G36510, AT1G36730, AT1G36732, AT1G36940, AT1G36960, AT1G36970, AT1G37113, AT1G40083, AT1G42430, AT1G42525, AT1G43000, AT1G43005, AT1G43040,
AT1G43330, AT1G43580, AT1G43610, AT1G43665, AT1G43666, AT1G43667, AT1G43680, AT1G43720, AT1G43770, AT1G43810, AT1G43980, AT1G44010, AT1G44020, AT1G44030, AT1G44085, AT1G44125, AT1G44130, AT1G44160, AT1G44180, AT1G44191, AT1G44478, AT1G44820, AT1G44835, AT1G44890, AT1G44940,
AT1G44960, AT1G45150, AT1G45163, AT1G45207, AT1G45231, AT1G45243, AT1G45332, AT1G45403, AT1G45545, AT1G45688, AT1G47271, AT1G47278, AT1G47280, AT1G47317, AT1G47380, AT1G47389, AT1G47470, AT1G47485, AT1G47670, AT1G47730, AT1G47740, AT1G47780, AT1G47813, AT1G47900, AT1G47915,
AT1G47920, AT1G47940, AT1G47970, AT1G48060, AT1G48100, AT1G48190, AT1G48195, AT1G48230, AT1G48280, AT1G48490, AT1G48598, AT1G48670, AT1G48690, AT1G48698, AT1G49010, AT1G49050, AT1G49290, AT1G49310, AT1G49360, AT1G49460, AT1G49475, AT1G49490, AT1G49560, AT1G49690, AT1G49700,
AT1G49730, AT1G49740, AT1G49750, AT1G49790, AT1G49850, AT1G49960, AT1G49980, AT1G50020, AT1G50050, AT1G50070, AT1G50100, AT1G50140, AT1G50220, AT1G50290, AT1G50410, AT1G50575, AT1G50580, AT1G50630, AT1G50650, AT1G50720, AT1G50730, AT1G50740, AT1G50970, AT1G51030, AT1G51035,
AT1G51080, AT1G51090, AT1G51120, AT1G51130, AT1G51160, AT1G51230, AT1G51250, AT1G51290, AT1G51310, AT1G51330, AT1G51355, AT1G51538, AT1G51810, AT1G51840, AT1G51900, AT1G51910, AT1G51980, AT1G51990, AT1G52050, AT1G52070, AT1G52155, AT1G52190, AT1G52200, AT1G52270, AT1G52315,
AT1G52320, AT1G52325, AT1G52330, AT1G52350, AT1G52360, AT1G52370, AT1G52420, AT1G52430, AT1G52440, AT1G52460, AT1G52470, AT1G52540, AT1G52550, AT1G52560, AT1G52565, AT1G52670, AT1G52695, AT1G52750, AT1G52780, AT1G52910, AT1G52950, AT1G53010, AT1G53025, AT1G53035, AT1G53040,
AT1G53050, AT1G53070, AT1G53080, AT1G53100, AT1G53110, AT1G53163, AT1G53190, AT1G53210, AT1G53265, AT1G53285, AT1G53290, AT1G53345, AT1G53380, AT1G53400, AT1G53420, AT1G53430, AT1G53541, AT1G53560, AT1G53620, AT1G53635, AT1G53640, AT1G53710, AT1G53760, AT1G54010, AT1G54020,
AT1G54070, AT1G54095, AT1G54280, AT1G54440, AT1G54450, AT1G54460, AT1G54500, AT1G54520, AT1G54575, AT1G54610, AT1G54650, AT1G54680, AT1G54700, AT1G54720, AT1G54770, AT1G54775, AT1G54950, AT1G54980, AT1G55040, AT1G55045, AT1G55050, AT1G55205, AT1G55220, AT1G55230, AT1G55260,
AT1G55270, AT1G55430, AT1G55460, AT1G55525, AT1G55550, AT1G55660, AT1G55690, AT1G55830, AT1G55840, AT1G56030, AT1G56050, AT1G56060, AT1G56145, AT1G56220, AT1G56230, AT1G56270, AT1G56300, AT1G56380, AT1G56385, AT1G56418, AT1G56420, AT1G56460, AT1G56553, AT1G56610, AT1G56630,
AT1G56660, AT1G56680, AT1G56690, AT1G56720, AT1G57540, AT1G57550, AT1G57565, AT1G57580, AT1G57600, AT1G57620, AT1G57660, AT1G57700, AT1G57760, AT1G57777, AT1G57780, AT1G57830, AT1G58150, AT1G58230, AT1G58245, AT1G58265, AT1G58390, AT1G58400, AT1G58602, AT1G59550, AT1G59570,
AT1G59710, AT1G59725, AT1G59740, AT1G59790, AT1G59800, AT1G59833, AT1G59835, AT1G59880, AT1G59885, AT1G59920, AT1G59960, AT1G59970, AT1G60010, AT1G60080, AT1G60200, AT1G60240, AT1G60400, AT1G60410, AT1G60420, AT1G60460, AT1G60525, AT1G60545, AT1G60580, AT1G60590, AT1G60610,
AT1G60690, AT1G60890, AT1G60900, AT1G60913, AT1G60970, AT1G61050, AT1G61060, AT1G61065, AT1G61100, AT1G61180, AT1G61200, AT1G61230, AT1G61240, AT1G61260, AT1G61270, AT1G61280, AT1G61330, AT1G61353, AT1G61660, AT1G61667, AT1G61670, AT1G61688, AT1G61750, AT1G61760, AT1G61890,
AT1G61900, AT1G61930, AT1G62030, AT1G62060, AT1G62070, AT1G62225, AT1G62305, AT1G62310, AT1G62320, AT1G62330, AT1G62370, AT1G62420, AT1G62730, AT1G62760, AT1G62770, AT1G62780, AT1G62790, AT1G62840, AT1G62863, AT1G62870, AT1G62886, AT1G62950, AT1G62970, AT1G62975, AT1G63010,
AT1G63105, AT1G63110, AT1G63140, AT1G63295, AT1G63300, AT1G63480, AT1G63520, AT1G63560, AT1G63570, AT1G63580, AT1G63590, AT1G63640, AT1G63720, AT1G63740, AT1G63840, AT1G63850, AT1G63960, AT1G64130, AT1G64140, AT1G64142, AT1G64150, AT1G64190, AT1G64235, AT1G64290, AT1G64300,
AT1G64355, AT1G64370, AT1G64380, AT1G64385, AT1G64420, AT1G64430, AT1G64450, AT1G64470, AT1G64530, AT1G64583, AT1G64618, AT1G64800, AT1G64830, AT1G64840, AT1G64870, AT1G64880, AT1G64910, AT1G65000, AT1G65200, AT1G65210, AT1G65220, AT1G65240, AT1G65250, AT1G65342, AT1G65481,
AT1G65483, AT1G65510, AT1G65710, AT1G65720, AT1G65830, AT1G65870, AT1G65900, AT1G65907, AT1G65920, AT1G65985, AT1G66045, AT1G66220, AT1G66245, AT1G66250, AT1G66310, AT1G66320, AT1G66360, AT1G66420, AT1G66430, AT1G66450, AT1G66460, AT1G66490, AT1G66540, AT1G66620, AT1G66690,
AT1G66720, AT1G66780, AT1G66850, AT1G66852, AT1G66880, AT1G66890, AT1G66900, AT1G66920, AT1G67000, AT1G67060, AT1G67130, AT1G67148, AT1G67150, AT1G67210, AT1G67238, AT1G67270, AT1G67280, AT1G67300, AT1G67310, AT1G67325, AT1G67330, AT1G67350, AT1G67430, AT1G67510, AT1G67530,
AT1G67580, AT1G67590, AT1G67780, AT1G67820, AT1G67870, AT1G67875, AT1G68070, AT1G68080, AT1G68110, AT1G68140, AT1G68160, AT1G68180, AT1G68220, AT1G68250, AT1G68400, AT1G68410, AT1G68420, AT1G68470, AT1G68490, AT1G68500, AT1G68568, AT1G68630, AT1G68670, AT1G68710, AT1G68730,
AT1G68770, AT1G68780, AT1G68810, AT1G68820, AT1G68920, AT1G68960, AT1G69060, AT1G69080, AT1G69252, AT1G69420, AT1G69485, AT1G69523, AT1G69550, AT1G69570, AT1G69710, AT1G69760, AT1G69800, AT1G69828, AT1G69890, AT1G69900, AT1G70020, AT1G70030, AT1G70040, AT1G70050, AT1G70080,
AT1G70150, AT1G70250, AT1G70270, AT1G70380, AT1G70518, AT1G70570, AT1G70581, AT1G70640, AT1G70740, AT1G70770, AT1G70790, AT1G70860, AT1G71070, AT1G71110, AT1G71140, AT1G71200, AT1G71320, AT1G71450, AT1G71520, AT1G71680, AT1G71690, AT1G71691, AT1G71810, AT1G71850, AT1G71950,
AT1G71970, AT1G71980, AT1G72010, AT1G72070, AT1G72080, AT1G72090, AT1G72200, AT1G72210, AT1G72230, AT1G72240, AT1G72350, AT1G72410, AT1G72420, AT1G72510, AT1G72530, AT1G72580, AT1G72590, AT1G72700, AT1G72790, AT1G72800, AT1G72852, AT1G72855, AT1G72880, AT1G73110, AT1G73120,
AT1G73130, AT1G73200, AT1G73210, AT1G73320, AT1G73325, AT1G73380, AT1G73430, AT1G73470, AT1G73480, AT1G73510, AT1G73550, AT1G73560, AT1G73570, AT1G73600, AT1G73620, AT1G73630, AT1G73660, AT1G73740, AT1G73760, AT1G73770, AT1G73820, AT1G73860, AT1G73885, AT1G73920, AT1G73950,
AT1G73970, AT1G74088, AT1G74150, AT1G74290, AT1G74300, AT1G74320, AT1G74330, AT1G74350, AT1G74510, AT1G74770, AT1G74780, AT1G74820, AT1G74870, AT1G74990, AT1G75000, AT1G75050, AT1G75060, AT1G75070, AT1G75090, AT1G75150, AT1G75160, AT1G75163, AT1G75166, AT1G75280, AT1G75360,
AT1G75370, AT1G75388, AT1G75400, AT1G75420, AT1G75590, AT1G75600, AT1G75620, AT1G75710, AT1G75717, AT1G75730, AT1G75740, AT1G75760, AT1G75770, AT1G75800, AT1G75810, AT1G75870, AT1G75880, AT1G75970, AT1G76010, AT1G76065, AT1G76070, AT1G76110, AT1G76170, AT1G76190, AT1G76230,
AT1G76250, AT1G76270, AT1G76460, AT1G76510, AT1G76520, AT1G76620, AT1G76630, AT1G76660, AT1G76670, AT1G76720, AT1G76810, AT1G76820, AT1G76830, AT1G76878, AT1G76892, AT1G76910, AT1G76954, AT1G76980, AT1G77090, AT1G77093, AT1G77100, AT1G77260, AT1G77270, AT1G77280, AT1G77310,
AT1G77330, AT1G77460, AT1G77525, AT1G77530, AT1G77580, AT1G77650, AT1G77655, AT1G77660, AT1G77682, AT1G77700, AT1G77746, AT1G77750, AT1G77770, AT1G77790, AT1G77800, AT1G77810, AT1G77815, AT1G77830, AT1G77840, AT1G77880, AT1G77885, AT1G77940, AT1G77992, AT1G78030, AT1G78060,
AT1G78140, AT1G78150, AT1G78200, AT1G78210, AT1G78230, AT1G78260, AT1G78310, AT1G78410, AT1G78420, AT1G78460, AT1G78476, AT1G78480, AT1G78520, AT1G78560, AT1G78720, AT1G78750, AT1G78820, AT1G78860, AT1G79030, AT1G79060, AT1G79075, AT1G79090, AT1G79100, AT1G79130, AT1G79150,
AT1G79160, AT1G79170, AT1G79300, AT1G79390, AT1G79420, AT1G79470, AT1G79520, AT1G79529, AT1G79660, AT1G79870, AT1G79910, AT1G79970, AT1G80120, AT1G80180, AT1G80230, AT1G80320, AT1G80325, AT1G80400, AT1G80450, AT1G80470, AT1G80510, AT1G80520, AT1G80540, AT1G80580, AT1G80850,
AT1G80930, AT1G80940, AT1G80970, AT2G01023, AT2G01240, AT2G01330, AT2G01460, AT2G01480, AT2G01510, AT2G01540, AT2G01560, AT2G01600, AT2G01630, AT2G01640, AT2G01667, AT2G01710, AT2G01800, AT2G01818, AT2G01820, AT2G01900, AT2G01970, AT2G02170, AT2G02490, AT2G02570, AT2G02610,
AT2G02620, AT2G02640, AT2G02690, AT2G02700, AT2G02720, AT2G02730, AT2G02880, AT2G02910, AT2G02960, AT2G03010, AT2G03200, AT2G03230, AT2G03240, AT2G03250, AT2G03310, AT2G03320, AT2G03350, AT2G03390, AT2G03410, AT2G03500, AT2G03505, AT2G03510, AT2G03560, AT2G03570, AT2G03640,
AT2G03667, AT2G03690, AT2G03700, AT2G03780, AT2G03810, AT2G03821, AT2G03822, AT2G03931, AT2G04031, AT2G04037, AT2G04045, AT2G04060, AT2G04063, AT2G04070, AT2G04100, AT2G04115, AT2G04230, AT2G04235, AT2G04280, AT2G04305, AT2G04360, AT2G04395, AT2G04400, AT2G04480, AT2G04495,
AT2G04520, AT2G04540, AT2G04620, AT2G04675, AT2G04680, AT2G04740, AT2G04750, AT2G04800, AT2G04810, AT2G04840, AT2G04860, AT2G04920, AT2G05050, AT2G05060, AT2G05160, AT2G05220, AT2G05260, AT2G05294, AT2G05310, AT2G05320, AT2G05330, AT2G05410, AT2G05518, AT2G05590, AT2G05632,
AT2G05635, AT2G05642, AT2G05812, AT2G05830, AT2G05910, AT2G05914, AT2G05970, AT2G06000, AT2G06002, AT2G06090, AT2G07362, AT2G07521, AT2G09388, AT2G10260, AT2G10440, AT2G10537, AT2G10602, AT2G10608, AT2G10921, AT2G10930, AT2G10931, AT2G11010, AT2G11271, AT2G11462, AT2G12190,
AT2G12290, AT2G12400, AT2G12461, AT2G12475, AT2G12875, AT2G12900, AT2G12905, AT2G12935, AT2G12977, AT2G13150, AT2G13363, AT2G13430, AT2G13463, AT2G13623, AT2G13665, AT2G13840, AT2G13900, AT2G14045, AT2G14060, AT2G14070, AT2G14270, AT2G14285, AT2G14290, AT2G14378, AT2G14390,
AT2G14440, AT2G14500, AT2G14510, AT2G14690, AT2G14692, AT2G14700, AT2G14710, AT2G14760, AT2G14810, AT2G14835, AT2G14846, AT2G14870, AT2G15020, AT2G15025, AT2G15260, AT2G15318, AT2G15320, AT2G15440, AT2G15555, AT2G15560, AT2G15580, AT2G15610, AT2G15630, AT2G15730, AT2G15740,
AT2G15770, AT2G15780, AT2G15910, AT2G16005, AT2G16200, AT2G16230, AT2G16240, AT2G16245, AT2G16250, AT2G16290, AT2G16340, AT2G16385, AT2G16405, AT2G16460, AT2G16490, AT2G16505, AT2G16530, AT2G16575, AT2G16620, AT2G16630, AT2G16660, AT2G16676, AT2G16880, AT2G16881, AT2G16900,
AT2G16955, AT2G16960, AT2G16980, AT2G17000, AT2G17010, AT2G17050, AT2G17110, AT2G17150, AT2G17295, AT2G17305, AT2G17410, AT2G17442, AT2G17500, AT2G17540, AT2G17590, AT2G17600, AT2G17650, AT2G17705, AT2G17740, AT2G17760, AT2G17830, AT2G17845, AT2G17850, AT2G17880, AT2G17990,
AT2G18010, AT2G18070, AT2G18140, AT2G18196, AT2G18200, AT2G18210, AT2G18220, AT2G18360, AT2G18370, AT2G18420, AT2G18590, AT2G18600, AT2G18630, AT2G18680, AT2G18690, AT2G18830, AT2G18840, AT2G18850, AT2G18940, AT2G18980, AT2G19010, AT2G19050, AT2G19120, AT2G19160, AT2G19220,
AT2G19240, AT2G19290, AT2G19300, AT2G19320, AT2G19400, AT2G19410, AT2G19420, AT2G19572, AT2G19700, AT2G19710, AT2G19970, AT2G19980, AT2G20050, AT2G20080, AT2G20100, AT2G20110, AT2G20170, AT2G20210, AT2G20230, AT2G20280, AT2G20390, AT2G20400, AT2G20420, AT2G20463, AT2G20465,
AT2G20595, AT2G20597, AT2G20605, AT2G20619, AT2G20620, AT2G20650, AT2G20870, AT2G21110, AT2G21120, AT2G21180, AT2G21187, AT2G21188, AT2G21220, AT2G21235, AT2G21300, AT2G21420, AT2G21465, AT2G21570, AT2G21725, AT2G21760, AT2G21780, AT2G21850, AT2G21930, AT2G21990, AT2G22060,
AT2G22070, AT2G22122, AT2G22145, AT2G22160, AT2G22340, AT2G22370, AT2G22420, AT2G22440, AT2G22520, AT2G22530, AT2G22580, AT2G22795, AT2G22802, AT2G22805, AT2G22821, AT2G22880, AT2G22930, AT2G22940, AT2G22955, AT2G23020, AT2G23060, AT2G23118, AT2G23210, AT2G23230, AT2G23360,
AT2G23520, AT2G23672, AT2G23690, AT2G23755, AT2G23780, AT2G23834, AT2G23900, AT2G23910, AT2G24040, AT2G24060, AT2G24130, AT2G24285, AT2G24290, AT2G24310, AT2G24330, AT2G24340, AT2G24350, AT2G24360, AT2G24400, AT2G24470, AT2G24480, AT2G24530, AT2G24545, AT2G24550, AT2G24580,
AT2G24617, AT2G24693, AT2G24755, AT2G24870, AT2G24880, AT2G24945, AT2G24960, AT2G25070, AT2G25150, AT2G25185, AT2G25190, AT2G25200, AT2G25270, AT2G25310, AT2G25312, AT2G25320, AT2G25370, AT2G25409, AT2G25420, AT2G25450, AT2G25482, AT2G25500, AT2G25510, AT2G25520, AT2G25560,
AT2G25625, AT2G25640, AT2G25690, AT2G25697, AT2G25735, AT2G25737, AT2G25780, AT2G25790, AT2G25800, AT2G25920, AT2G25970, AT2G26110, AT2G26120, AT2G26240, AT2G26267, AT2G26360, AT2G26380, AT2G26440, AT2G26500, AT2G26520, AT2G26600, AT2G26620, AT2G26680, AT2G26690, AT2G26692,
AT2G26720, AT2G26730, AT2G26860, AT2G26865, AT2G26920, AT2G26940, AT2G26970, AT2G27130, AT2G27180, AT2G27229, AT2G27240, AT2G27315, AT2G27360, AT2G27390, AT2G27410, AT2G27520, AT2G27650, AT2G27700, AT2G27710, AT2G27770, AT2G27830, AT2G27950, AT2G28010, AT2G28040, AT2G28080,
AT2G28200, AT2G28220, AT2G28315, AT2G28330, AT2G28370, AT2G28401, AT2G28410, AT2G28450, AT2G28460, AT2G28490, AT2G28510, AT2G28540, AT2G28570, AT2G28625, AT2G28660, AT2G28671, AT2G28680, AT2G28690, AT2G28710, AT2G28725, AT2G28730, AT2G28810, AT2G28920, AT2G29030, AT2G29040,
AT2G29220, AT2G29340, AT2G29360, AT2G29452, AT2G29780, AT2G29800, AT2G29810, AT2G29820, AT2G30032, AT2G30090, AT2G30100, AT2G30115, AT2G30120, AT2G30150, AT2G30220, AT2G30230, AT2G30300, AT2G30310, AT2G30380, AT2G30430, AT2G30460, AT2G30505, AT2G30600, AT2G30615, AT2G30670,
AT2G30700, AT2G30720, AT2G30766, AT2G30810, AT2G30820, AT2G30930, AT2G30960, AT2G30985, AT2G30990, AT2G31100, AT2G31220, AT2G31271, AT2G31370, AT2G31420, AT2G31425, AT2G31440, AT2G31480, AT2G31490, AT2G31540, AT2G31690, AT2G31730, AT2G31902, AT2G31940, AT2G31981, AT2G31990,
AT2G32020, AT2G32030, AT2G32130, AT2G32150, AT2G32240, AT2G32275, AT2G32280, AT2G32295, AT2G32340, AT2G32360, AT2G32450, AT2G32550, AT2G32600, AT2G32730, AT2G32750, AT2G32905, AT2G33160, AT2G33175, AT2G33255, AT2G33280, AT2G33390, AT2G33490, AT2G33550, AT2G33630, AT2G33640,
AT2G33710, AT2G33793, AT2G33830, AT2G33850, AT2G34040, AT2G34315, AT2G34320, AT2G34340, AT2G34350, AT2G34355, AT2G34480, AT2G34610, AT2G34655, AT2G34700, AT2G34730, AT2G34810, AT2G34820, AT2G34890, AT2G35070, AT2G35130, AT2G35155, AT2G35170, AT2G35200, AT2G35208, AT2G35250,
AT2G35260, AT2G35280, AT2G35290, AT2G35310, AT2G35430, AT2G35580, AT2G35585, AT2G35615, AT2G35637, AT2G35658, AT2G35765, AT2G35820, AT2G35850, AT2G35859, AT2G35880, AT2G35910, AT2G36026, AT2G36090, AT2G36110, AT2G36130, AT2G36280, AT2G36290, AT2G36295, AT2G36325, AT2G36410,
AT2G36470, AT2G36500, AT2G36560, AT2G36570, AT2G36571, AT2G36580, AT2G36632, AT2G36650, AT2G36700, AT2G36780, AT2G36792, AT2G36860, AT2G36885, AT2G36930, AT2G37035, AT2G37120, AT2G37130, AT2G37190, AT2G37200, AT2G37290, AT2G37435, AT2G37520, AT2G37530, AT2G37540, AT2G37610,
AT2G37650, AT2G37670, AT2G37840, AT2G38000, AT2G38010, AT2G38070, AT2G38152, AT2G38180, AT2G38250, AT2G38380, AT2G38410, AT2G38420, AT2G38480, AT2G38510, AT2G38600, AT2G38710, AT2G38780, AT2G38830, AT2G38905, AT2G38920, AT2G39040, AT2G39130, AT2G39210, AT2G39240, AT2G39300,
AT2G39320, AT2G39360, AT2G39518, AT2G39520, AT2G39580, AT2G39640, AT2G39725, AT2G39795, AT2G39851, AT2G39865, AT2G39870, AT2G39975, AT2G40004, AT2G40008, AT2G40070, AT2G40110, AT2G40120, AT2G40240, AT2G40260, AT2G40310, AT2G40390, AT2G40520, AT2G40530, AT2G40560, AT2G40570,
AT2G40580, AT2G40720, AT2G40745, AT2G40760, AT2G40820, AT2G40910, AT2G40995, AT2G41120, AT2G41130, AT2G41160, AT2G41178, AT2G41312, AT2G41380, AT2G41475, AT2G41670, AT2G41705, AT2G41730, AT2G41810, AT2G41830, AT2G41910, AT2G41920, AT2G41930, AT2G42030, AT2G42080, AT2G42100,
AT2G42150, AT2G42247, AT2G42270, AT2G42330, AT2G42370, AT2G42390, AT2G42425, AT2G42460, AT2G42470, AT2G42480, AT2G42485, AT2G42760, AT2G42885, AT2G42910, AT2G43018, AT2G43140, AT2G43150, AT2G43160, AT2G43220, AT2G43240, AT2G43250, AT2G43260, AT2G43320, AT2G43340, AT2G43371,
AT2G43440, AT2G43445, AT2G43470, AT2G43500, AT2G43610, AT2G43660, AT2G43670, AT2G43800, AT2G43850, AT2G43860, AT2G43870, AT2G43871, AT2G43880, AT2G43890, AT2G43960, AT2G44020, AT2G44030, AT2G44090, AT2G44140, AT2G44210, AT2G44220, AT2G44240, AT2G44250, AT2G44304, AT2G44340,
AT2G44370, AT2G44410, AT2G44500, AT2G44578, AT2G44581, AT2G44600, AT2G44770, AT2G44925, AT2G44940, AT2G45040, AT2G45120, AT2G45290, AT2G45434, AT2G45460, AT2G45540, AT2G45590, AT2G45610, AT2G45720, AT2G45750, AT2G45820, AT2G46000, AT2G46040, AT2G46050, AT2G46120, AT2G46140,
AT2G46170, AT2G46250, AT2G46308, AT2G46360, AT2G46375, AT2G46420, AT2G46493, AT2G46535, AT2G46550, AT2G46620, AT2G46630, AT2G46662, AT2G46690, AT2G46890, AT2G46930, AT2G47050, AT2G47120, AT2G47280, AT2G47320, AT2G47330, AT2G47340, AT2G47350, AT2G47440, AT2G47480, AT2G47485,
AT2G47500, AT2G47530, AT2G47550, AT2G47610, AT2G47660, AT2G47670, AT2G47820, AT2G47880, AT3G01010, AT3G01015, AT3G01185, AT3G01190, AT3G01202, AT3G01230, AT3G01250, AT3G01300, AT3G01322, AT3G01324, AT3G01331, AT3G01400, AT3G01410, AT3G01450, AT3G01513, AT3G01690, AT3G01705,
AT3G01740, AT3G01850, AT3G01860, AT3G01870, AT3G01890, AT3G01930, AT3G01940, AT3G01950, AT3G01960, AT3G02080, AT3G02100, AT3G02125, AT3G02220, AT3G02290, AT3G02480, AT3G02510, AT3G02610, AT3G02740, AT3G02840, AT3G02880, AT3G02890, AT3G03030, AT3G03040, AT3G03100, AT3G03240,
AT3G03272, AT3G03280, AT3G03370, AT3G03410, AT3G03420, AT3G03510, AT3G03550, AT3G03560, AT3G03570, AT3G03680, AT3G03700, AT3G03770, AT3G03776, AT3G03828, AT3G03852, AT3G03940, AT3G04010, AT3G04020, AT3G04050, AT3G04150, AT3G04180, AT3G04181, AT3G04190, AT3G04210, AT3G04250,
AT3G04440, AT3G04480, AT3G04485, AT3G04560, AT3G04732, AT3G04750, AT3G04840, AT3G04850, AT3G04854, AT3G04900, AT3G04903, AT3G04920, AT3G04930, AT3G04980, AT3G05000, AT3G05110, AT3G05150, AT3G05170, AT3G05193, AT3G05220, AT3G05260, AT3G05300, AT3G05410, AT3G05470, AT3G05525,
AT3G05610, AT3G05685, AT3G05727, AT3G05770, AT3G05810, AT3G05830, AT3G05860, AT3G05920, AT3G05932, AT3G05935, AT3G05936, AT3G05940, AT3G05950, AT3G05975, AT3G05980, AT3G05990, AT3G06000, AT3G06090, AT3G06130, AT3G06142, AT3G06180, AT3G06200, AT3G06210, AT3G06330, AT3G06410,
AT3G06590, AT3G06600, AT3G06620, AT3G06660, AT3G06760, AT3G06770, AT3G06778, AT3G06840, AT3G06868, AT3G06990, AT3G07010, AT3G07080, AT3G07150, AT3G07190, AT3G07195, AT3G07210, AT3G07270, AT3G07320, AT3G07380, AT3G07425, AT3G07510, AT3G07600, AT3G07660, AT3G07670, AT3G07810,
AT3G07820, AT3G07830, AT3G07870, AT3G07950, AT3G08030, AT3G08530, AT3G08943, AT3G08947, AT3G09020, AT3G09060, AT3G09140, AT3G09160, AT3G09320, AT3G09380, AT3G09510, AT3G09680, AT3G09830, AT3G09950, AT3G09960, AT3G09975, AT3G09990, AT3G10030, AT3G10035, AT3G10040, AT3G10060
